Set: gli1
Species: Homo sapiens
Database: Harmonizome dataset GeneRIF Biological Term Annotations
Description: GLI family zinc finger 1. This gene encodes a member of the Kruppel family of zinc finger proteins. The encoded transcription factor is activated by the sonic hedgehog signal transduction cascade and regulates stem cell proliferation. The activity and nuclear localization of this protein is negatively regulated by p53 in an inhibitory loop. Multiple transcript variants encoding different isoforms have been found for this gene. [provided by RefSeq, May 2009] (NCBI Entrez Gene Database, 2735)
Set type: biological term
Association: gene-biological term associations from literature-supported statements describing functions of genes
Measurement: association by literature curation

Genes (81):
HES1, SUFU, MAPK1, DYRK1B, ABCB1, HHIP, GLI1, IGFBP6, SHH, AR, DNMT3A, MIR133B, ZIC2, VEGFA, MYC, PPM1D, AKT2, MMP9, CDH1, TGFB1, FLI1, MAPK3, MIR218-1, ITGAV, NOTCH1,
CAV1, DCAF7, WWOX, USF2, IGF2BP1, NANOG, GLI3, RELA, PRKAA1, ERCC2, FLT4, TWIST1, FERMT2, GLI2, STIL, SMAD4, PTCH1, RAB23, RPS6KB1, MDM2, CTNNB1, ERCC1, SOX9, JUN, XRCC1,
BID, PRKCA, SMAD3, ITCH, DNMT1, ITGB6, VEGFC, MLH1, MIR202, ITGA6, NRP2, FEM1B, KRAS, BHLHE41, EWSR1, MMP11, FOXC2, TP53, AKT1, USF1, REG4, SMO, KPNB1, CD24, BCL2,
NUMB, SOCS1, ABCG2, ESR1, SNAI1, ITGB1
